Organism: Dictyostelium discoideum
Source: Gene Ontology annotations
Aspect: biological process
Evidence codes: IBA biological aspect of ancestor; TAS traceable author statement

Genes annotated directly (1):
- gcA (guanylyl cyclase): acts upstream of or within, TAS PMID:15473840 | involved in, IBA

GO term: receptor guanylyl cyclase signaling pathway
The series of molecular signals initiated by an extracellular ligand binding to a receptor on the surface of the target cell where the receptor possesses guanylyl cyclase activity, and converts GTP to cGMP upon activation, and ending with the regulation of a downstream cellular process, e.g. transcription.
Identifier: GO:0007168
Synonyms: receptor guanylate cyclase signaling pathway; receptor guanylyl cyclase signalling pathway
Parent terms: is a enzyme-linked receptor protein signaling pathway
